Organism: Homo sapiens
Source: ChEA3 tissue library, muscle
Content: genes co-expressed with the factor in samples of this tissue

Co-expressed genes (300):
ZC3H12A, IL1A, CDCP1, SPOCD1, CXCL1, RAC2, WNK4, CXCL3, IL1B, CSF3, RIPK2, CD200, TAF7L, IER3, IL6, ATP2C1, SPRED3, ASPHD2, ADGRL4, CARD11, SERPINB8, CXCL6, PLEK2, SERPINE1, C1QTNF1,
BFSP1, ADAP1, B4GALT1, CCL2, FRMD4A, ZFAND2A, AFAP1, COTL1, ALDH1A3, NHLH1, ALOXE3, SEC14L2, IKBKE, LIF, CCL26, VASP, STX12, SPHK1, FMR1NB, EDEM1, CRYBA4, ENC1, CXCL8, FXYD5, TMEM44,
CACNG7, HCG4P8, PAPSS2, OC90, FKBP1A, LGI3, FBXO39, HLA-G, RAB32, CKAP4, EVPLL, KIAA1549L, GNG11, TEX19, TUBB8P7, OR7E35P, SCG5, TMEM95, HSPH1, PPP1R18, NUDC, LL0XNC01-16G2.1, OCIAD2, HTR3C, TIGD3,
TFPI2, KDELR3, DAW1, TNK1, CRYBB2, TNFRSF10D, CSF2, MAEA, CHRNA2, ULBP2, CXCL5, CABP2, RP11-751L19.1, U82695.5, PAPPA, HMSD, PCNPP3, GFPT2, IL37, PHLDA2, DMRTB1, RP11-529A4.12, FAM163A, PNLDC1, KRTAP10-7,
RPS5P7, NPBWR1, DHDH, CIR1P2, CFAP144P1, TRAF3, TSPYL2, DEDD2, AP000593.5, PLA2G12B, DEFB4A, RP1-102G20.2, GLIPR1, SERPINA9, NUMB, BDNF, CRLF2, NLRP7, EVA1A, ACO1, XRCC6P1, HSPD1P10, RP1-37N7.5, TAGLN3, NANOS2,
WDR1, CNTNAP1, PDZK1IP1, TMPRSS9, YIPF5, USB1, KRTAP10-4, PHYHIP, CLMB, KLF7, ASPHD1, OR14I1, HSPA6, SPANXA1, SPANXA2, SIPA1L1, CA12, CFAP184, ZP1, EXT2, SERINC4, ASL, NMNAT2, TMEM87B, ADORA2B,
TPBG, CAP1, MARCHF4, KCNG1, BHLHA15, HMGB1P26, SEC24D, ENTPD7, TNFRSF10B, RALA, RP11-505O17.1, SLC39A14, PDCD1LG2, SPANXB1, RP11-95M15.2, STXBP2, PDIA5, TMEM165, RNF145, KRT18P3, ATP2B3, DRAP1, SPATS2, STK10, HYI,
TNFRSF12A, LPXN, ARF4, ELOVL1, LRRC59, NECAP2, VCX3A, CFAP53, UCHL1, IKBIP, PTGS2, CFAP57, SELPLG, CDA, NPAS2, COL13A1, QPCT, PLAUR, DRP2, LYPD1, GFUS, ARSJ, ARPC5, MYLKP1, MMP14,
SERPIND1, SELENOT, MOB3A, POP1, FGF2, SERP1, GPR4, DESI1, RIPPLY1, CANT1, DNMT3L, CMIP, OR7E11P, SPANXD, THOC6, HAS3, CACNG8, CCDC187, CCIN, TMEM132A, MYCT1, IMPDH1, TARM1, PTPRJ, DHDDS,
RELL2, PRKD2, FICD, C6orf58, TPSP2, CTSLP1, RP11-358N4.3, MSN, SRPX, INSYN2B, ATP13A3, KRT78, P4HB, NEK11, MTMR2, MILR1, STIP1, KRT8P23, OSMR, TMED9, TUBB8P8, TRIML2, CREB3, OSCAR, PDIA3,
ARHGDIB, LOXL2, CLDN14, ARF3, HCG4, PTGIR, QSOX2, RHOC, BMAL2, GIP, KLHL5, VCX, MSANTD3, PRSS29P, C17orf67, MGAT5B, GALNT9, AP000648.6, PRSS55, FOXJ1, EBNA1BP2, PRR30, RAB3B, AP1S1, CLTA,
IFNWP19, ALG2, SH2D5, FBLIM1, ABRACL, LMAN1, ARPC1B, PIK3CD, PLOD1, INHBA, RP11-53M11.5, FCRLB, RP11-720N19.1, NANOS3, POFUT2, NRCAM, GALNT10, DNAJC1, CLDN11, GABBR2, UBE2Z, BDKRB1, ISY1-RAB43, SLC25A43, HHIP

Transcription factor: POU2F2 (POU class 2 homeobox 2)
